# Hyperplastic lymph node

Organism: Homo sapiens
Source: DisGeNET, all sources
Class: Acquired Abnormality

Score below 0.1, mostly text-mined (12):
- CD79B (CD79b molecule)
- CDH13 (cadherin 13)
- CR2 (complement C3d receptor 2)
- CBLIF (cobalamin binding intrinsic factor)
- IFNG (interferon gamma)
- IL2 (interleukin 2)
- NEDD9 (neural precursor cell expressed, developmentally down-regulated 9)
- NFKB1 (nuclear factor kappa B subunit 1)
- TCL1A (TCL1 family AKT coactivator A)
- TCL1B (TCL1 family AKT coactivator B)
- SCYL1 (SCY1 like pseudokinase 1)
- MTDH (metadherin)

UMLS: C0340782
